Organism: Mus musculus
Source: miEAA, miRWalk GO mature

microRNAs (41):
- mmu-let-7b-5p
- mmu-miR-106b-5p
- mmu-miR-10a-5p
- mmu-miR-122-5p
- mmu-miR-136-5p
- mmu-miR-149-5p
- mmu-miR-150-5p
- mmu-miR-155-5p
- mmu-miR-15a-5p
- mmu-miR-16-5p
- mmu-miR-17-5p
- mmu-miR-181a-1-3p
- mmu-miR-181a-5p
- mmu-miR-182-5p
- mmu-miR-190a-5p
- mmu-miR-195a-5p
- mmu-miR-1a-3p
- mmu-miR-200a-3p
- mmu-miR-210-3p
- mmu-miR-21a-5p
- mmu-miR-221-3p
- mmu-miR-23b-3p
- mmu-miR-24-3p
- mmu-miR-26a-5p
- mmu-miR-297a-5p
- mmu-miR-29b-3p
- mmu-miR-301b-3p
- mmu-miR-30e-5p
- mmu-miR-31-5p
- mmu-miR-324-3p
- mmu-miR-340-5p
- mmu-miR-34a-5p
- mmu-miR-34c-5p
- mmu-miR-363-3p
- mmu-miR-425-5p
- mmu-miR-449a-5p
- mmu-miR-497a-5p
- mmu-miR-503-5p
- mmu-miR-541-5p
- mmu-miR-7b-5p
- mmu-miR-9-5p

microRNA set: GO0048538 thymus development
